hsa-miR-4716-3p
Homo sapiens, Harmonizome dataset TargetScan Predicted Nonconserved microRNA Targets

Link: http://www.targetscan.org/cgi-bin/targetscan/vert_70/targetscan.cgi?mirg=hsa-miR-4716-3p
Set type: microRNA
Association: target gene-microRNA associations predicted using nonconserved miRNA seed sequences
Measurement: association by computational motif search

Genes (454):
ALDH7A1, RLBP1, STXBP4, CD83, STAM2, VSNL1, KLHL40, MKRN3, PRUNE1, TVP23C, AKT2, MAB21L2, WDR82, TCEAL1, SFXN3, NCAPH2, TGFBI, PHLPP1, PLD1, TBX10, ASAH1, BIRC2, ARPIN, SDF2, OTUD3,
MAN1A2, RHOC, SYNC, RCN1, SRSF2, COL1A1, ZNF395, RAB2B, TXNDC5, SLC39A3, ACTN4, ZNRF2, HGF, BCL9, ATP6V1B2, TACC1, PMPCB, ERMN, C10orf105, STPG4, PBX1, MTMR3, USP53, MRGPRX2, TRIM44,
MTAP, MX2, WEE1, PRLR, DCLK1, SAMD8, EFS, HTRA2, ABCF1, ARF4, ADM2, UBA1, ABLIM2, ADPRHL1, ELP5, LCE3E, LCP1, SHMT2, IGF2R, TMEM164, CLDN1, NAIF1, TCP11L1, SLC25A26, KDF1,
CYP1A2, OMD, ARSK, ZBTB35, IGF2BP1, HSPB6, TMEM71, VPS13C, TRNP1, PERP, DCAF17, GSTM2, GSTM1, SP6, ESR1, PDE6G, OR51M1, CHST15, LRP8, PTPRN, SLC5A8, SEMA4F, GRN, UBE2G1, SMC1A,
STRN3, LYN, S100A7A, STC2, LMO4, CATSPER2, SLC25A21, PPP2R1A, VSX2, INO80D, PTPA, ZC4H2, TLCD3B, SYT12, ST6GALNAC3, HM13, RGL1, TIRAP, MYRF, GPX5, PLEK, SNU13, PCP4L1, CC2D2A, DEDD,
STC1, CLPTM1, MVB12B, MIDEAS, KMT2D, PDE11A, TRAPPC10, OCEL1, ALDOC, PRICKLE4, ATP6V0E2, LPAR1, SLC16A13, USP54, PCDH19, REEP1, MPEG1, SRD5A1, CDC25C, AK4, KLHL13, POLH, KRT36, GLYCTK, DGKI,
IL18BP, GPRC5A, ATXN7L3B, FGF18, SNRPB2, ZKSCAN1, SERINC5, C2orf66, ALDH18A1, ARL8A, PCK1, APPL1, NSD1, TBX3, AMOT, TAF15, LINC01565, ARL5B, NFKB1, PALS1, DAPP1, OXCT1, INTS6, DIPK2A, MMRN2,
OLFM4, SNX3, RTP1, TRIM45, CFL2, GPR26, NR2F1, WASF1, RYR1, TNFAIP2, PRDM2, SCRT1, CELSR3, SGCG, PCM1, ZIC4, RIF1, SIM2, DRD2, YWHAE, EAPP, RCAN2, EVA1A, RHEX, UBE2L6,
MAX, FAM222B, FUT4, AGAP3, AK2, RALGPS1, RASL11B, ZC3H12C, UBALD1, CAMK2A, AP3B1, MAL2, UGT3A1, HS2ST1, FUZ, ACVR2B, SCAMP2, HHEX, SLC25A5, KAZN, PTPRS, VCP, PM20D1, DUSP10, ARCN1,
ZPLD1, DHX35, EMC10, SUMO4, TOGARAM2, CLN6, RXRA, AEN, NDE1, KATNAL2, ZBTB1, FERMT2, ACVR1C, USB1, RAG1, EFNB1, DAG1, CBX5, ZNF652, PSKH1, OSBPL3, DOCK3, SLC66A3, JTB, PRH2,
CEP68, PDIK1L, TUB, RNF141, WDR35, ABCA1, RNF40, MMP2, ATMIN, TBCC, ATP6AP2, FUS, IL13RA1, SLC39A11, MFRP, SPAG1, GJC3, IL17D, EEPD1, MSRB3, ABAT, AFDN, SUMO2, GCSAML, RBM8A,
BCL9L, ERVFRD-1, XYLB, MN1, FAR1, OSER1, SETX, SOX12, PANK1, AEBP2, TRIM41, LSM10, CMTM4, SUSD4, RPS6KB1, MAMDC2, SLC2A12, DRP2, TIGD6, MYH10, ATF7, DPP10, FZD2, SLC35D1, PTPRJ,
BCAN, CADM1, ZFYVE9, LIN28B, ANO7, DHFR, SLC9A1, ZNF174, POLR2K, PLEKHA6, CPLX1, NEDD9, P2RY13, KDM6A, EPHA10, TCEA2, MSL2, TBCEL, UBAP2L, RTL10, CAAP1, TUSC2, SGF29, ANXA5, COTL1,
NOS1AP, BCL2L11, MGP, RAB14, GPR146, SLC4A4, DSTYK, FKBP1A, CPSF2, TES, XBP1, CRMP1, VWA3B, EXD2, CNST, CASK, CSDE1, RIOK3, TRAF4, DCTPP1, IMPG2, LINC03040, HSPG2, TADA1, STMN2,
DHFR2, GRIPAP1, ALKBH5, ACOX1, FAM193A, UNC79, EID2, ZNF385C, POU3F1, ERG, CCDC71L, PPP1R9A, CR1, CWC15, SEPTIN6, ABCG4, CLEC14A, RAB12, TCF7L2, CCND1, KCTD21, ARSB, THTPA, FAM86C1P, UBE2N,
COQ2, NEUROG1, CCR2, ADAMTSL1, ARHGAP23, ANKFN1, PLAC8L1, ANKRD26, DPY19L4, MOCS3, GLCE, MAP3K20, AP1M2, RGMA, HK2, MASP1, FBXL20, DENND1B, CCSER2, ARHGEF38, SLC51A, USP38, DOT1L, MMP24, MTCH2,
CDK19, NIPA2, DNAJC27, UBXN7, CCT5, TM9SF1, LARP4B, SEMA6B, AGPAT1, CALCOCO1, ILF3, PRKAG1, PAPOLA, GPD1L, ATG5, KMT5B, PATE3, CNBP, CAP2, C5orf63, GLI2, MYLIP, BAIAP2, AKAP1, RAD51B,
COL4A3, PBXIP1, INIP, PLEKHB1, ELF5, ITPRIP, LCE6A, KCTD6, AP1S1, SYNJ2BP-COX16, DGKG, NYNRIN, SUMF2, B4GALT2, LYRM1, KIAA2013, FOXD4, DPYSL2, FHIT, PSIP1, DLD, METTL2A, MYD88, AKAP12, FOXD4L1,
COX16, PAG1, MOSPD2, DYRK1A
